# Lateral Sclerosis

Organism: Homo sapiens
Source: Enrichr library DisGeNET
Set type: genes associated with a disease
Resource: https://www.disgenet.org

Genes (15):
- ALS2 (alsin Rho guanine nucleotide exchange factor ALS2)
- ANG (angiogenin)
- C9orf72 (C9orf72-SMCR8 complex subunit)
- FIG4 (FIG4 phosphoinositide 5-phosphatase)
- GRIA2 (glutamate ionotropic receptor AMPA type subunit 2)
- GRM2 (glutamate metabotropic receptor 2)
- IGFALS (insulin like growth factor binding protein acid labile subunit)
- MSTN (myostatin)
- PNPLA6 (patatin like domain 6, lysophospholipase)
- PRDX3 (peroxiredoxin 3)
- SOD1 (superoxide dismutase 1)
- SPAST (spastin)
- SPG7 (SPG7 matrix AAA peptidase subunit, paraplegin)
- TARDBP (TAR DNA binding protein)
- VIM (vimentin)
